Gene list: rad18
Species: Homo sapiens
Database: Harmonizome dataset GeneRIF Biological Term Annotations
Description: RAD18 E3 ubiquitin protein ligase. The protein encoded by this gene is highly similar to S. cerevisiae DNA damage repair protein Rad18. Yeast Rad18 functions through its interaction with Rad6, which is an ubiquitin-conjugating enzyme required for post-replication repair of damaged DNA. Similar to its yeast counterpart, this protein is able to interact with the human homolog of yeast Rad6 protein through a conserved ring-finger motif. Mutation of this motif results in defective replication of UV-damaged DNA and hypersensitivity to multiple mutagens. [provided by RefSeq, Jul 2008] (NCBI Entrez Gene Database, 56852)
Set type: biological term
Association: gene-biological term associations from literature-supported statements describing functions of genes
Measurement: association by literature curation

Genes (19):
- DTL (denticleless E3 ubiquitin protein ligase adapter)
- E2F3 (E2F transcription factor 3)
- FANCD2 (FA complementation group D2)
- FANCI (FA complementation group I)
- MAPK8 (mitogen-activated protein kinase 8)
- PCNA (proliferating cell nuclear antigen)
- POLH (DNA polymerase eta)
- RAD18 (RAD18 E3 ubiquitin protein ligase)
- RAD9A (RAD9 checkpoint clamp component A)
- REV1 (REV1 DNA directed polymerase)
- REV3L (REV3 like, DNA directed polymerase zeta catalytic subunit)
- RNF168 (ring finger protein 168)
- RNF169 (ring finger protein 169)
- SIVA1 (SIVA1 apoptosis inducing factor)
- SPRTN (SprT-like N-terminal domain)
- UBE2B (ubiquitin conjugating enzyme E2 B)
- UIMC1 (ubiquitin interaction motif containing 1)
- WRNIP1 (WRN helicase interacting protein 1)
- ZBTB1 (zinc finger and BTB domain containing 1)
